Organism: Sus scrofa
Source: Gene Ontology annotations
Aspect: molecular function
Evidence codes: IEA electronic annotation

Genes annotated directly (1):
- TXNRD1 (thioredoxin reductase 1): enables, IEA

GO term: methylseleninic acid reductase activity
Catalysis of the reaction: NADPH + H+ + CH3SeO2H = NADP+ + CH3SeOH + H2O.
Identifier: GO:0098626
Parent terms: is a oxidoreductase activity, acting on NAD(P)H
